Organism: Drosophila melanogaster
Source: FlyEnrichr library GO Biological Process GeneRIF Predicted zscore
Set type: genes predicted for the term from their co-expression with genes already linked to it

Genes (51):
ACC Acsl Als2 Amph anchor betaTub97EF CG6178 cry D2hgdh speck Dif eas egl Fmo-2 Gpdh1 HDAC6 Irk1 Irk2 Itpr Lerp Lpin LpR1 Marf Mbs Mdr50
mesh mxt Myo61F Nha2 par-1 PGRP-LC pHCl-2 Pkg21D Rbcn-3A Rift Rim2 SecCl Sesn shot stmA tim Treh Trpml TyrR Vha44 Vha55 WASp wdp Wdr62 whd
wkd

Set: chloride transport (GO:0006821)
